Episodic abdominal pain
Homo sapiens, Human Phenotype Ontology gene annotations

An intermittent form of abdominal pain.

Identifier: HP:0002574
Parent terms: is a Abdominal pain; is a Episodic pain

Genes with this phenotype in their diseases (37):
- ALK (ALK receptor tyrosine kinase): Ganglioneuroma (ORPHA:251992, occasional)
- ATRX (ATRX chromatin remodeler): Neuroendocrine tumor of stomach (ORPHA:100075, frequent)
- CDC73 (cell division cycle 73): Hyperparathyroidism-jaw tumor syndrome (ORPHA:99880, occasional); Parathyroid carcinoma (ORPHA:143, occasional)
- CDKN1B (cyclin dependent kinase inhibitor 1B): Multiple endocrine neoplasia type 4 (ORPHA:276152, frequent)
- CPT2 (carnitine palmitoyltransferase 2): Carnitine palmitoyl transferase II deficiency, severe infantile form (ORPHA:228305, frequent)
- DLST (dihydrolipoamide S-succinyltransferase): Hereditary pheochromocytoma-paraganglioma (ORPHA:29072, frequent)
- DNMT3A (DNA methyltransferase 3 alpha): Sporadic pheochromocytoma/secreting paraganglioma (ORPHA:276621, frequent)
- EPAS1 (endothelial PAS domain protein 1): Sporadic pheochromocytoma/secreting paraganglioma (ORPHA:276621, frequent)
- ERBB3 (erb-b2 receptor tyrosine kinase 3): visceral neuropathy, familial, 1, autosomal recessive (OMIM:243180)
- ESR1 (estrogen receptor 1): Estrogen resistance syndrome (ORPHA:785, frequent)
- F12 (coagulation factor XII): hereditary angioedema type 3 (OMIM:610618)
- FH (fumarate hydratase): Hereditary pheochromocytoma-paraganglioma (ORPHA:29072, frequent)
- FLI1 (Fli-1 proto-oncogene, ETS transcription factor): Peripheral primitive neuroectodermal tumor (ORPHA:370348, occasional)
- GNE (glucosamine (UDP-N-acetyl)-2-epimerase/N-acetylmannosamine kinase): Sialuria (ORPHA:3166, very frequent)
- HEXB (hexosaminidase subunit beta): Sandhoff disease (OMIM:268800)
- KIF1B (kinesin family member 1B): Hereditary pheochromocytoma-paraganglioma (ORPHA:29072, frequent)
- LPL (lipoprotein lipase): familial lipoprotein lipase deficiency (OMIM:238600)
- MAX (MYC associated transcriptional regulator X): Hereditary pheochromocytoma-paraganglioma (ORPHA:29072, frequent)
- MC2R (melanocortin 2 receptor): Familial glucocorticoid deficiency (ORPHA:361, frequent)
- MDH2 (malate dehydrogenase 2): Hereditary pheochromocytoma-paraganglioma (ORPHA:29072, frequent)
- MEFV (MEFV innate immunity regulator, pyrin): autosomal recessive familial Mediterranean fever (OMIM:249100, 349/488)
- MRAP (melanocortin 2 receptor accessory protein): Familial glucocorticoid deficiency (ORPHA:361, frequent)
- NF1 (neurofibromin 1): Hereditary pheochromocytoma-paraganglioma (ORPHA:29072, frequent)
- NNT (nicotinamide nucleotide transhydrogenase): Familial glucocorticoid deficiency (ORPHA:361, frequent)
- PIGA (phosphatidylinositol glycan anchor biosynthesis class A): Paroxysmal nocturnal hemoglobinuria (ORPHA:447, frequent)
- PNPT1 (polyribonucleotide nucleotidyltransferase 1): Spinocerebellar ataxia type 25 (ORPHA:101111, occasional)
- RET (ret proto-oncogene): Hereditary pheochromocytoma-paraganglioma (ORPHA:29072, frequent); Sporadic pheochromocytoma/secreting paraganglioma (ORPHA:276621, frequent)
- SDHA (succinate dehydrogenase complex flavoprotein subunit A): Hereditary pheochromocytoma-paraganglioma (ORPHA:29072, frequent)
- SDHAF2 (succinate dehydrogenase complex assembly factor 2): Hereditary pheochromocytoma-paraganglioma (ORPHA:29072, frequent)
- SDHB (succinate dehydrogenase complex iron sulfur subunit B): Hereditary pheochromocytoma-paraganglioma (ORPHA:29072, frequent); Sporadic pheochromocytoma/secreting paraganglioma (ORPHA:276621, frequent)
- SDHC (succinate dehydrogenase complex subunit C): Hereditary pheochromocytoma-paraganglioma (ORPHA:29072, frequent)
- SDHD (succinate dehydrogenase complex subunit D): Hereditary pheochromocytoma-paraganglioma (ORPHA:29072, frequent); Sporadic pheochromocytoma/secreting paraganglioma (ORPHA:276621, frequent); Carcinoid syndrome (ORPHA:100093, frequent)
- SLC25A11 (solute carrier family 25 member 11): Hereditary pheochromocytoma-paraganglioma (ORPHA:29072, frequent)
- STAR (steroidogenic acute regulatory protein): Familial glucocorticoid deficiency (ORPHA:361, frequent)
- TMEM127 (transmembrane protein 127): Hereditary pheochromocytoma-paraganglioma (ORPHA:29072, frequent)
- TXNRD2 (thioredoxin reductase 2): Familial glucocorticoid deficiency (ORPHA:361, frequent)
- VHL (von Hippel-Lindau tumor suppressor): Hereditary pheochromocytoma-paraganglioma (ORPHA:29072, frequent); Sporadic pheochromocytoma/secreting paraganglioma (ORPHA:276621, frequent)
